Organism: Gallus gallus
Source: Gene Ontology annotations
Aspect: cellular component
Evidence codes: IEA electronic annotation

Genes annotated directly (1):
- ITGB2: part of, IEA

GO term: integrin alphaM-beta2 complex
An integrin complex that comprises one alphaM subunit and one beta2 subunit.
Identifier: GO:0034688
Synonyms: alphaM-beta2 integrin complex
Parent terms: is a integrin complex
